# YciT iModulon

Organism: Escherichia coli K-12 MG1655
Source: iModulonDB, dataset precise815
Method: independent component analysis of an RNA expression compendium
Expression variance explained: 0.03%

Member genes:
- ybiU (b0821): DUF1479 domain-containing protein YbiU [Function unknown]
- ybiV (b0822): sugar phosphatase [Function unknown]
- ybiW (b0823): putative pyruvate formate lyase [Energy production and conversion]
- ybiY (b0824): putative pyruvate formate-lyase activating enzyme YbiY [Post-translational modification, protein turnover,and chaperones]
- fsaA (b0825): fructose-6-phosphate aldolase 1 [Carbohydrate transport and metabolism]
- yciT (b1284): putative DNA-binding transcriptional regulator YciT [Transcription]

Category: Unknown
